# primary ovarian insufficiency

Organism: Homo sapiens
Source: Rat Genome Database disease ontology annotations
Evidence codes: EXP inferred from experiment; IAGP association of genotype and phenotype; ISO sequence orthology; ISS sequence or structural similarity

An ovarian disease where ovaries do not produce estrogen despite high levels of circulating gonadotropins in women under 40.

Genes annotated directly (114):
- ACKR3 (atypical chemokine receptor 3): IAGP from ClinVar PMID:25741868
- ADAMTS1 (ADAM metallopeptidase with thrombospondin type 1 motif 1): IAGP from ClinVar PMID:25741868
- ADAMTS5 (ADAM metallopeptidase with thrombospondin type 1 motif 5): IAGP from ClinVar PMID:25741868
- ADAMTS6 (ADAM metallopeptidase with thrombospondin type 1 motif 6): IAGP from ClinVar PMID:25741868
- AFF2 (ALF transcription elongation factor 2): IAGP from ClinVar PMID:25741868
- AFP (alpha fetoprotein): IAGP from ClinVar PMID:25741868
- AMHR2 (anti-Mullerian hormone receptor type 2): IAGP from ClinVar PMID:25741868
- ANKRD31 (ankyrin repeat domain 31): IAGP from ClinVar PMID:25741868
- ATG2A (autophagy related 2A): IAGP from ClinVar PMID:25741868
- ATG7 (autophagy related 7): IAGP from ClinVar PMID:25741868
- ATG9B (autophagy related 9B): IAGP from ClinVar PMID:25741868
- BBS9 (Bardet-Biedl syndrome 9): susceptibility, IAGP PMID:18349106
- BIRC6 (baculoviral IAP repeat containing 6): IAGP from ClinVar
- BMAL1 (basic helix-loop-helix ARNT like 1): IAGP from ClinVar PMID:25741868
- BMP15 (bone morphogenetic protein 15): susceptibility, IAGP PMID:16508750
- BMP6 (bone morphogenetic protein 6): IAGP from ClinVar PMID:25741868
- BMPR1B (bone morphogenetic protein receptor type 1B): IAGP from ClinVar PMID:25741868
- BNC1 (basonuclin zinc finger protein 1): IAGP from ClinVar PMID:25741868
- BRD3 (bromodomain containing 3): IAGP from ClinVar PMID:25741868
- BRDT (bromodomain testis associated): IAGP from ClinVar PMID:25741868
- BRWD1 (bromodomain and WD repeat domain containing 1): IAGP from ClinVar PMID:25741868
- C14orf39 (chromosome 14 open reading frame 39): IAGP from ClinVar PMID:25741868
- C3 (complement C3): IAGP from ClinVar PMID:25741868
- CAMSAP2 (calmodulin regulated spectrin associated protein family member 2): IAGP from ClinVar PMID:25741868
- CCNT2 (cyclin T2): IAGP from ClinVar PMID:25741868
- CDC7 (cell division cycle 7): IAGP from ClinVar PMID:25741868
- CENPI (centromere protein I): IAGP from ClinVar PMID:25741868
- CKB (creatine kinase B): IAGP from ClinVar PMID:25741868
- CLPB (ClpB family mitochondrial disaggregase): IAGP from ClinVar
- CROCC (ciliary rootlet coiled-coil, rootletin): IAGP from ClinVar PMID:25741868
- CYP17A1 (cytochrome P450 family 17 subfamily A member 1): IAGP from ClinVar PMID:25741868
- CYP2C19 (cytochrome P450 family 2 subfamily C member 19): EXP from CTD PMID:15248218
- DIAPH2 (diaphanous related formin 2): susceptibility, IAGP PMID:9070928
- DMRT3 (doublesex and mab-3 related transcription factor 3): IAGP from ClinVar PMID:25741868
- DNAH1 (dynein axonemal heavy chain 1): IAGP from ClinVar PMID:25741868
- DNAH6 (dynein axonemal heavy chain 6): IAGP from ClinVar PMID:25741868
- DPPA2 (developmental pluripotency associated 2): IAGP from ClinVar PMID:25741868
- EIF2B2 (eukaryotic translation initiation factor 2B subunit beta): IAGP from ClinVar PMID:11704758
- ERCC1 (ERCC excision repair 1, endonuclease non-catalytic subunit): IAGP from ClinVar; IAGP from ClinVar PMID:25741868
- ERCC6L2 (ERCC excision repair 6 like 2): IAGP from ClinVar PMID:24507776
- ESRRB (estrogen related receptor beta): IAGP from ClinVar PMID:25741868
- ESRRG (estrogen related receptor gamma): IAGP from ClinVar PMID:25741868
- FANCA (FA complementation group A): IAGP PMID:24045675
- FANCE (FA complementation group E): ISO PMID:26939056
- FMR1 (fragile X messenger ribonucleoprotein 1): EXP from CTD PMID:12548733; IAGP from ClinVar PMID:25741868
- FOXL2 (forkhead box L2): IAGP from ClinVar PMID:25741868
- FYN (FYN proto-oncogene, Src family tyrosine kinase): IAGP from ClinVar PMID:25741868
- GALT (galactose-1-phosphate uridylyltransferase): IAGP from ClinVar PMID:17876724
- GDF9 (growth differentiation factor 9): IAGP from ClinVar PMID:25741868
- GGPS1 (geranylgeranyl diphosphate synthase 1): IAGP from ClinVar PMID:25741868
- GLI1 (GLI family zinc finger 1): IAGP from ClinVar PMID:25741868
- GREM1 (gremlin 1, DAN family BMP antagonist): IAGP from ClinVar PMID:25741868
- HERC1 (HECT and RLD domain containing E3 ubiquitin protein ligase family member 1): IAGP from ClinVar PMID:25741868
- IGF2R (insulin like growth factor 2 receptor): IAGP from ClinVar PMID:25741868
- IGSF10 (immunoglobulin superfamily member 10): IAGP from ClinVar PMID:25741868; IAGP from ClinVar PMID:28492532; IAGP from ClinVar PMID:31042289
- KHDRBS1 (KH RNA binding domain containing, signal transduction associated 1): IAGP from ClinVar PMID:25741868
- LARS2 (leucyl-tRNA synthetase 2, mitochondrial): IAGP from ClinVar PMID:25741868
- LEPR (leptin receptor): IAGP from ClinVar PMID:25741868
- LIG4 (DNA ligase 4): IAGP from ClinVar PMID:11779494
- MCM9 (minichromosome maintenance 9 homologous recombination repair factor): IAGP from ClinVar PMID:25741868
- MECOM (MDS1 and EVI1 complex locus): IAGP from ClinVar PMID:17576681
- MLH3 (mutL homolog 3): IAGP from ClinVar PMID:25741868
- MOV10 (Mov10 RNA helicase): IAGP from ClinVar PMID:25741868
- MRPS22 (mitochondrial ribosomal protein S22): IAGP from ClinVar PMID:31042289
- MRPS7 (mitochondrial ribosomal protein S7): IAGP from ClinVar PMID:25741868
- MYC (MYC proto-oncogene, bHLH transcription factor): IAGP from ClinVar PMID:25741868
- NBAS (NBAS subunit of NRZ tethering complex): IAGP from ClinVar PMID:25741868
- NBN (nibrin): IAGP from ClinVar PMID:16415040
- NEK8 (NIMA related kinase 8): IAGP from ClinVar PMID:23418306; IAGP from ClinVar PMID:25741868
- NFE2L2 (NFE2 like bZIP transcription factor 2): EXP from CTD PMID:26247513
- NOBOX (NOBOX oogenesis homeobox): IAGP from ClinVar PMID:25741868
- NOS3 (nitric oxide synthase 3): IAGP from ClinVar PMID:25741868
- NOTCH2 (notch receptor 2): IAGP from ClinVar PMID:25741868
- NR5A1 (nuclear receptor subfamily 5 group A member 1): EXP from CTD PMID:19246354
- NR5A2 (nuclear receptor subfamily 5 group A member 2): IAGP from ClinVar PMID:25741868
- NTRK1 (neurotrophic receptor tyrosine kinase 1): IAGP from ClinVar PMID:25741868
- NTRK3 (neurotrophic receptor tyrosine kinase 3): IAGP from ClinVar PMID:25741868
- NUP107 (nucleoporin 107): IAGP from ClinVar PMID:25741868
- NUP155 (nucleoporin 155): IAGP from ClinVar PMID:25741868
- PADI6 (peptidyl arginine deiminase 6): IAGP from ClinVar PMID:31042289
- PARD3 (par-3 family cell polarity regulator): IAGP from ClinVar PMID:25741868
- PEX6 (peroxisomal biogenesis factor 6): IAGP from ClinVar PMID:19877282
- PIK3CD (phosphatidylinositol-4,5-bisphosphate 3-kinase catalytic subunit delta): IAGP from ClinVar PMID:31031754
- POLG (DNA polymerase gamma, catalytic subunit): IAGP from ClinVar PMID:14635118; IAGP PMID:16595552
- POR (cytochrome p450 oxidoreductase): IAGP from ClinVar PMID:25741868
- PRIM1 (DNA primase subunit 1): IAGP from ClinVar PMID:25741868
- PRLR (prolactin receptor): IAGP from ClinVar PMID:25741868
- RAD50 (RAD50 double strand break repair protein): IAGP from ClinVar PMID:16385572
- RAD51C (RAD51 paralog C): IAGP from ClinVar PMID:22476429
- RAD54L (RAD54 like): IAGP from ClinVar PMID:25741868
- REC8 (REC8 meiotic cohesin complex component): IAGP from ClinVar; IAGP from ClinVar PMID:25741868
- RICTOR (RPTOR independent companion of MTOR complex 2): IAGP from ClinVar PMID:25741868
- RYR3 (ryanodine receptor 3): IAGP from ClinVar PMID:25741868
- SH2B1 (SH2B adaptor protein 1): IAGP from ClinVar PMID:25741868
- SIRT6 (sirtuin 6): IAGP from ClinVar PMID:25741868
- SOX3 (SRY-box transcription factor 3): IAGP from ClinVar PMID:25741868
- SSH1 (slingshot protein phosphatase 1): IAGP from ClinVar PMID:25741868
- STAG1 (STAG1 cohesin complex component): IAGP from ClinVar PMID:25741868
- STAG3 (STAG3 cohesin complex component): IAGP from ClinVar PMID:25741868
- SYCP2L (synaptonemal complex protein 2 like): IAGP from ClinVar PMID:25741868
- SYSRN (systirin, meiotic sister chromatid cohesion factor): EXP from CTD PMID:39192094
- TARS2 (threonyl-tRNA synthetase 2, mitochondrial): IAGP from ClinVar; IAGP from ClinVar PMID:25741868
- TFAM (transcription factor A, mitochondrial): IAGP from ClinVar PMID:25741868
- TG (thyroglobulin): IAGP from ClinVar PMID:28492532
- THBS1 (thrombospondin 1): IAGP from ClinVar PMID:25741868
- TOP1MT (DNA topoisomerase I mitochondrial): IAGP from ClinVar PMID:25741868
- TP63 (tumor protein p63): IAGP from ClinVar
- UBR4 (ubiquitin protein ligase E3 component n-recognin 4): IAGP from ClinVar PMID:25741868
- USP53 (ubiquitin specific peptidase 53): IAGP from ClinVar PMID:25741868
- WHAMM (WASP homolog associated with actin, golgi membranes and microtubules): IAGP from ClinVar PMID:25741868
- WT1 (WT1 transcription factor): EXP from CTD PMID:26358501; IAGP from ClinVar PMID:25741868
- XPNPEP2 (X-prolyl aminopeptidase 2): EXP from CTD PMID:25568306; IAGP from ClinVar PMID:25741868
- XPO5 (exportin 5): susceptibility, IAGP PMID:23549446
- ZNF462 (zinc finger protein 462): IAGP from ClinVar PMID:25741868

Genes annotated directly: ISS from MouseDO (4):
EXOSC10, FANCF, POLR3H, RNF111

Further genes annotated to more specific terms (28):
MSH4, ERCC6, BRCA2, MGA, MEIOB, FANCM, KASH5, POF1B, XRCC2, SMC1B, BMPR2, AXL, AGO2, POLR2C, SOHLH1, SYCE1, BRIP1, HFM1, SPIDR, FIGLA, FSHR, HSF2BP, MSH5, AMH, MCM8,
PGRMC1, PRDM9, SPATA22

Identifier: DOID:5426
Synonyms: gonadotropin resistant ovary syndrome; INHERITED PRIMARY OVARIAN FAILURE; POF; premature ovarian failure; premature ovarian insufficiency; resistant ovary syndrome
Parent terms: is a Primary Ovarian Failure
Child terms with annotated genes: primary ovarian insufficiency 1 (2); primary ovarian insufficiency 2A (1); primary ovarian insufficiency 2B (1); primary ovarian insufficiency 3 (2); primary ovarian insufficiency 5 (1); primary ovarian insufficiency 6 (1); primary ovarian insufficiency 7 (1); primary ovarian insufficiency 8 (1); primary ovarian insufficiency 9 (1); primary ovarian insufficiency 10 (1); primary ovarian insufficiency 11 (1); primary ovarian insufficiency 12 (1); primary ovarian insufficiency 13 (1); primary ovarian insufficiency 14 (1); primary ovarian insufficiency 15 (1); primary ovarian insufficiency 16 (23); primary ovarian insufficiency 17 (1); primary ovarian insufficiency 18 (1); primary ovarian insufficiency 19 (1); Premature Ovarian Failure, Familial (3); Primary Ovarian Insufficiency 20 (1); MUSCULAR DYSTROPHY, CONGENITAL HEARING LOSS, AND OVARIAN INSUFFICIENCY SYNDROME (1); Primary Ovarian Insufficiency 21 (1); Primary Ovarian Insufficiency 22 (1); Primary Ovarian Insufficiency 25 (1)
